Zfp131
Mus musculus, miEAA, miRTarBase mature

microRNAs (4):
mmu-miR-129-5p, mmu-miR-5101, mmu-miR-543-3p, mmu-miR-669b-5p
